Organism: Drosophila melanogaster
Source: FlyEnrichr library KEGG 2019
Set type: genes taking part in a curated pathway

Genes (39):
Cdk7 CG10694 CG8142 Chrac-14 Cul4 CycH DNAlig1 Ercc1 Gnf1 hay Mat1 mei-9 mrn mus201 PCNA PCNA2 pic PolD1 PolD2 PolD3 PolE1 PolE2 PolE4 Rad23 RfC3
RfC38 RfC4 Roc1a Roc1b RPA1 RPA2 RPA3 Ssl1 Tfb1 Tfb4 Tfb5 Xpac Xpc Xpd

Gene set: Nucleotide excision repair
